Folate-Responsive Megaloblastic Anemia
Homo sapiens, Rat Genome Database disease ontology annotations

Identifier: DOID:9002017
Synonyms: folate level in erythrocytes; MEGAF
Parent terms: is a megaloblastic anemia
Evidence codes: IAGP association of genotype and phenotype

Genes annotated directly (1):
- SLC19A1 (solute carrier family 19 member 1): IAGP from OMIM; IAGP from ClinVar PMID:25741868; IAGP from ClinVar PMID:28492532
